Glycogen metabolism
Rattus norvegicus, Reactome, Enrichment Map gene sets

Identifier: 10183797
Note: members projected from human orthologs

Genes (17):
- Agl (amylo-alpha-1,6-glucosidase and 4-alpha-glucanotransferase)
- Akr1e2 (aldo-keto reductase family 1, member E2)
- Calm3 (calmodulin 3)
- Gaa (alpha glucosidase)
- Gbe1 (1,4-alpha-glucan branching enzyme 1)
- Gyg1 (glycogenin 1)
- Gys1 (glycogen synthase 1)
- Pgm1 (phosphoglucomutase 1)
- Phka1 (phosphorylase kinase regulatory subunit alpha 1)
- Phka2 (phosphorylase kinase regulatory subunit alpha 2)
- Phkb (phosphorylase kinase regulatory subunit beta)
- Phkg1 (phosphorylase kinase catalytic subunit gamma 1)
- Phkg2 (phosphorylase kinase catalytic subunit gamma 2)
- Ppp1r3c (protein phosphatase 1, regulatory subunit 3C)
- Pygl (glycogen phosphorylase L)
- Pygm (glycogen phosphorylase, muscle associated)
- Ugp2 (UDP-glucose pyrophosphorylase 2)
